# Drug Withdrawal Symptoms

Organism: Homo sapiens
Source: DisGeNET, curated associations
Class: Sign or Symptom

Associated genes (58):
- ADCY1 (adenylate cyclase 1): score 0.30; CTD; 1 papers
- ADCY8 (adenylate cyclase 8): score 0.30; CTD; 1 papers
- ADORA1 (adenosine A1 receptor): score 0.30; CTD; 1 papers
- ADORA2A (adenosine A2a receptor): score 0.30; CTD; 3 papers
- RHOA (ras homolog family member A): score 0.30; CTD; 1 papers
- AVP (arginine vasopressin): score 0.30; CTD; 1 papers
- BDNF (brain derived neurotrophic factor): score 0.30; CTD; 1 papers
- RUNX2 (RUNX family transcription factor 2): score 0.30; CTD; 1 papers
- CCKBR (cholecystokinin B receptor): score 0.30; CTD; 2 papers
- CHRM5 (cholinergic receptor muscarinic 5): score 0.30; CTD; 1 papers
- CHRNA5 (cholinergic receptor nicotinic alpha 5 subunit): score 0.30; CTD; 1 papers
- CHRNA7 (cholinergic receptor nicotinic alpha 7 subunit): score 0.30; CTD; 1 papers
- CHRNB2 (cholinergic receptor nicotinic beta 2 subunit): score 0.30; CTD; 1 papers
- CHRNB4 (cholinergic receptor nicotinic beta 4 subunit): score 0.30; CTD; 1 papers
- CNR1 (cannabinoid receptor 1): score 0.30; CTD; 1 papers
- CREB1 (cAMP responsive element binding protein 1): score 0.30; CTD; 1 papers
- CRH (corticotropin releasing hormone): score 0.30; CTD; 2 papers
- CRP (C-reactive protein): score 0.30; CTD; 1 papers
- DRD2 (dopamine receptor D2): score 0.30; CTD; 1 papers
- FAAH (fatty acid amide hydrolase): score 0.30; CTD; 2 papers
- FOS (Fos proto-oncogene, AP-1 transcription factor subunit): score 0.30; CTD; 3 papers
- GNAI1 (G protein subunit alpha i1): score 0.30; CTD; 1 papers
- GNAO1 (G protein subunit alpha o1): score 0.30; CTD; 1 papers
- GNAS (GNAS complex locus): score 0.30; CTD; 1 papers
- GRIA1 (glutamate ionotropic receptor AMPA type subunit 1): score 0.30; CTD; 2 papers
- GRIA2 (glutamate ionotropic receptor AMPA type subunit 2): score 0.30; CTD; 1 papers
- GRIN2A (glutamate ionotropic receptor NMDA type subunit 2A): score 0.30; CTD; 1 papers
- HCRT (hypocretin neuropeptide precursor): score 0.30; CTD; 1 papers
- HCRTR1 (hypocretin receptor 1): score 0.30; CTD; 1 papers
- HRH1 (histamine receptor H1): score 0.30; CTD; 1 papers
- HRH2 (histamine receptor H2): score 0.30; CTD; 1 papers
- HTR2C (5-hydroxytryptamine receptor 2C): score 0.30; CTD; 1 papers
- IFNA2 (interferon alpha 2): score 0.30; CTD; 1 papers
- SMAD1 (SMAD family member 1): score 0.30; CTD; 1 papers
- SMAD5 (SMAD family member 5): score 0.30; CTD; 1 papers
- MMP9 (matrix metallopeptidase 9): score 0.30; CTD; 1 papers
- NOS2 (nitric oxide synthase 2): score 0.30; CTD; 1 papers
- NPY (neuropeptide Y): score 0.30; CTD; 1 papers
- NPTX2 (neuronal pentraxin 2): score 0.30; CTD; 1 papers
- NPY2R (neuropeptide Y receptor Y2): score 0.30; CTD; 1 papers
- OPRD1 (opioid receptor delta 1): score 0.30; CTD; 1 papers
- OPRK1 (opioid receptor kappa 1): score 0.30; CTD; 2 papers
- OPRL1 (opioid related nociceptin receptor 1): score 0.30; CTD; 1 papers
- PER1 (period circadian regulator 1): score 0.30; CTD; 1 papers
- PNOC (prepronociceptin): score 0.30; CTD; 1 papers
- POMC (proopiomelanocortin): score 0.30; CTD; 4 papers
- MAPK1 (mitogen-activated protein kinase 1): score 0.30; CTD; 1 papers
- MAPK3 (mitogen-activated protein kinase 3): score 0.30; CTD; 1 papers
- PRL (prolactin): score 0.30; CTD; 1 papers
- REN (renin): score 0.30; CTD; 1 papers
- SLC6A1 (solute carrier family 6 member 1): score 0.30; CTD; 1 papers
- SLC6A4 (solute carrier family 6 member 4): score 0.30; CTD; 1 papers
- TACR1 (tachykinin receptor 1): score 0.30; CTD; 1 papers
- PER3 (period circadian regulator 3): score 0.30; CTD; 1 papers
- PER2 (period circadian regulator 2): score 0.30; CTD; 2 papers
- CHRNA6 (cholinergic receptor nicotinic alpha 6 subunit): score 0.30; CTD; 1 papers
- ARL6IP5 (ARF like GTPase 6 interacting protein 5): score 0.30; CTD; 1 papers
- SMURF1 (SMAD specific E3 ubiquitin protein ligase 1): score 0.30; CTD; 1 papers

UMLS: C0086189
